Organism: Homo sapiens
Source: miEAA, miRPathDB GO Biological process mature

microRNAs (13):
hsa-miR-3678-5p, hsa-miR-126-3p, hsa-miR-184, hsa-miR-21-5p, hsa-miR-451a, hsa-miR-105-5p, hsa-miR-143-3p, hsa-miR-138-5p, hsa-miR-133b, hsa-miR-29a-3p, hsa-miR-422a, hsa-miR-19a-3p, hsa-miR-145-5p

microRNA set: positive regulation of glucose transmembrane transport
